# pyrimidine nucleobase biosynthetic process

Organism: Dictyostelium discoideum
Source: Gene Ontology annotations
Aspect: biological process
Evidence codes: IBA biological aspect of ancestor; IEA electronic annotation; IGI genetic interaction; ISS sequence or structural similarity

The chemical reactions and pathways resulting in the formation of pyrimidine nucleobases, 1,3-diazine, organic nitrogenous bases.

Genes annotated directly (2):
- ctps (CTP synthase): acts upstream of or within, ISS | involved in, IBA
- pyr56 (UMP synthase): acts upstream of or within, IGI with UniProtKB:P03962 PMID:2835631 | involved in, IBA; IEA

Further genes annotated to more specific terms (3):
pyr1-3, pyr4, pyrK

Identifier: GO:0019856
Synonyms: pyrimidine base anabolism; pyrimidine base biosynthesis; pyrimidine base biosynthetic process; pyrimidine base formation; pyrimidine base synthesis
Parent terms: is a pyrimidine nucleobase metabolic process; is a nucleobase biosynthetic process; is a pyrimidine-containing compound biosynthetic process
Child terms with annotated genes: 'de novo' pyrimidine nucleobase biosynthetic process (4); pyrimidine nucleobase salvage (1)
